microRNA set: TRIP13
Species: Homo sapiens
Database: miEAA, NPInter precursor

microRNAs (3):
hsa-mir-122, hsa-mir-32, hsa-mir-451a
